GO term: non-canonical inflammasome complex assembly
Species: Rattus norvegicus
Database: Gene Ontology annotations
Description: The aggregation, arrangement and bonding together of a set of components to form a non-canonical inflammasome complex.
Identifier: GO:0160075
Parent terms: is a protein-containing complex assembly
Aspect: biological process
Evidence codes: ISO sequence orthology; ISS sequence or structural similarity

Genes annotated directly (3):
- Gbp1 (guanylate binding protein 1): involved in, ISO
- Casp4 (caspase 4): involved in, ISO
- Nr4a1 (nuclear receptor subfamily 4, group A, member 1): involved in, ISS; ISO
